Organism: Homo sapiens
Source: ScType database
Tissue: Stomach

Expressed markers (15):
- CCL21 (C-C motif chemokine ligand 21)
- EFCC1 (EF-hand and coiled-coil domain containing 1)
- LY86-AS1 (LY86 antisense RNA 1)
- MMRN1 (multimerin 1)
- NFATC1 (nuclear factor of activated T cells 1)
- NTS (neurotensin)
- PTGS2 (prostaglandin-endoperoxide synthase 2)
- RADIL (Rap associating with DIL domain)
- RP11-142C4.6
- RP11-444A22.1
- RP11-554D15.1
- STAB2 (stabilin 2)
- TFPI (tissue factor pathway inhibitor)
- TIPE3 (TNF alpha induced protein 8 like 3)
- Y_RNA

Cell type: Lymphatic endothelial cells, Stomach
